Gene list: Toll Like Receptor TLR1:TLR2 Cascade
Species: Homo sapiens
Database: Harmonizome dataset Reactome Pathways 2014
Link: http://www.reactome.org/PathwayBrowser/#/R-HSA-168179
Set type: pathway

Genes (95):
- TAB2 (TGF-beta activated kinase 1 (MAP3K7) binding protein 2)
- MAP3K7 (mitogen-activated protein kinase kinase kinase 7)
- CD36 (CD36 molecule (CD36 blood group))
- MAPK1 (mitogen-activated protein kinase 1)
- MAP2K6 (mitogen-activated protein kinase kinase 6)
- UBA52 (ubiquitin A-52 residue ribosomal protein fusion product 1)
- S100B (S100 calcium binding protein B)
- TRAF6 (TNF receptor associated factor 6)
- CDK1 (cyclin dependent kinase 1)
- LY96 (lymphocyte antigen 96)
- IL6ST (interleukin 6 cytokine family signal transducer)
- MAPKAPK2 (MAPK activated protein kinase 2)
- MAPK3 (mitogen-activated protein kinase 3)
- PPP2CB (protein phosphatase 2 catalytic subunit beta)
- TLR4 (toll like receptor 4)
- SOCS1 (suppressor of cytokine signaling 1)
- MAPKAPK3 (MAPK activated protein kinase 3)
- NFKB2 (nuclear factor kappa B subunit 2)
- TIRAP (TIR domain containing adaptor protein)
- RIPK2 (receptor interacting serine/threonine kinase 2)
- MAPK8 (mitogen-activated protein kinase 8)
- IRAK3 (interleukin 1 receptor associated kinase 3)
- MAP2K4 (mitogen-activated protein kinase kinase 4)
- TAB3 (TGF-beta activated kinase 1 (MAP3K7) binding protein 3)
- ATF2 (activating transcription factor 2)
- IL6 (interleukin 6)
- UBC (ubiquitin C)
- MAP2K2 (mitogen-activated protein kinase kinase 2)
- SIGIRR (single Ig and TIR domain containing)
- RPS6KA3 (ribosomal protein S6 kinase A3)
- CD14 (CD14 molecule)
- RPS27A (ribosomal protein S27a)
- MAP2K1 (mitogen-activated protein kinase kinase 1)
- JUN (Jun proto-oncogene, AP-1 transcription factor subunit)
- DUSP4 (dual specificity phosphatase 4)
- MAPK9 (mitogen-activated protein kinase 9)
- MAP2K3 (mitogen-activated protein kinase kinase 3)
- RPS6KA2 (ribosomal protein S6 kinase A2)
- IL6R (interleukin 6 receptor)
- DHX9 (DExH-box helicase 9)
- CHUK (component of inhibitor of nuclear factor kappa B kinase complex)
- UBB (ubiquitin B)
- DUSP7 (dual specificity phosphatase 7)
- UBE2V1 (ubiquitin conjugating enzyme E2 V1)
- DUSP3 (dual specificity phosphatase 3)
- ELK1 (ETS transcription factor ELK1)
- ECSIT (ECSIT signaling integrator)
- PPP2CA (protein phosphatase 2 catalytic subunit alpha)
- PELI3 (pellino E3 ubiquitin protein ligase family member 3)
- TYK2 (tyrosine kinase 2)
- AGER (advanced glycosylation end-product specific receptor)
- PELI1 (pellino E3 ubiquitin protein ligase 1)
- NOD2 (nucleotide binding oligomerization domain containing 2)
- APP (amyloid beta precursor protein)
- MAP3K1 (mitogen-activated protein kinase kinase kinase 1)
- PPP2R1B (protein phosphatase 2 scaffold subunit Abeta)
- IKBKB (inhibitor of nuclear factor kappa B kinase subunit beta)
- S100A12 (S100 calcium binding protein A12)
- MEF2C (myocyte enhancer factor 2C)
- TLR6 (toll like receptor 6)
- NFKBIA (NFKB inhibitor alpha)
- RELA (RELA proto-oncogene, NF-kB subunit)
- CREB1 (cAMP responsive element binding protein 1)
- PPP2R5D (protein phosphatase 2 regulatory subunit B'delta)
- MAPK14 (mitogen-activated protein kinase 14)
- MAPK10 (mitogen-activated protein kinase 10)
- RPS6KA1 (ribosomal protein S6 kinase A1)
- MAPK11 (mitogen-activated protein kinase 11)
- HMGB1 (high mobility group box 1)
- NFKB1 (nuclear factor kappa B subunit 1)
- BTK (Bruton tyrosine kinase)
- TLR1 (toll like receptor 1)
- DUSP6 (dual specificity phosphatase 6)
- FOS (Fos proto-oncogene, AP-1 transcription factor subunit)
- JAK2 (Janus kinase 2)
- IKBKG (inhibitor of nuclear factor kappa B kinase regulatory subunit gamma)
- SAA1 (serum amyloid A1)
- UBE2N (ubiquitin conjugating enzyme E2 N)
- IRAK1 (interleukin 1 receptor associated kinase 1)
- JAK1 (Janus kinase 1)
- TLR2 (toll like receptor 2)
- MYD88 (MYD88 innate immune signal transduction adaptor)
- ATF1 (activating transcription factor 1)
- RPS6KA5 (ribosomal protein S6 kinase A5)
- PPP2R1A (protein phosphatase 2 scaffold subunit Aalpha)
- NOD1 (nucleotide binding oligomerization domain containing 1)
- IRAK2 (interleukin 1 receptor associated kinase 2)
- PTPN11 (protein tyrosine phosphatase non-receptor type 11)
- MAP2K7 (mitogen-activated protein kinase kinase 7)
- IRAK4 (interleukin 1 receptor associated kinase 4)
- MEF2A (myocyte enhancer factor 2A)
- MAPK7 (mitogen-activated protein kinase 7)
- NFKBIB (NFKB inhibitor beta)
- TAB1 (TGF-beta activated kinase 1 (MAP3K7) binding protein 1)
- PELI2 (pellino E3 ubiquitin protein ligase family member 2)
